Organism: Homo sapiens
Source: Probes & Drugs

Targets (6):
- EZH1 (enhancer of zeste 1 polycomb repressive complex 2 subunit): inhibitor; biochemical pActivity 7.35; cellular pActivity 7.13
- EZH2 (enhancer of zeste 2 polycomb repressive complex 2 subunit): inhibitor; biochemical pActivity 8.7; cellular pActivity 6.91
- HRH3 (histamine receptor H3): biochemical pActivity 6.52
- SIGMAR1 (sigma receptor chaperone 1): biochemical pActivity 5.33
- SLC6A2 (solute carrier family 6 member 2): biochemical pActivity 5.82
- TMEM97 (transmembrane protein 97): biochemical pActivity 7.19

Compound: UNC1999
